anterior segment dysgenesis 2
Rattus norvegicus, Alliance of Genome Resources disease annotations

An anterior segment dysgenesis that has material basis in homozygous, compound heterozygous, or heterozygous mutation in the FOXE3 gene on chromosome 1p33.

Identifier: DOID:0080607
Synonyms: ASGD2; congenital absence of lens; congenital aphakia; congenital primary aphakia; CPA; CPAK
Parent terms: is a autosomal recessive disease; is a anterior segment dysgenesis; is a Aphakia
Evidence codes: IEA electronic annotation

Associated genes (1):
- Foxe3 (forkhead box E3): implicated via orthology, IEA based on FOXE3 (Hsa)
